# AXL+ Plasmacytoid Dendritic Cell CL0000784

Organism: Homo sapiens
Source: Enrichr library Azimuth Cell Types 2021
Set type: marker genes of a cell type
Resource: https://azimuth.hubmapconsortium.org/

Genes (10):
- AXL (AXL receptor tyrosine kinase)
- CLEC4C (C-type lectin domain family 4 member C)
- DNASE1L3 (deoxyribonuclease 1L3)
- EPHB1 (EPH receptor B1)
- LILRA4 (leukocyte immunoglobulin like receptor A4)
- LRRC26 (leucine rich repeat containing 26)
- LTK (leukocyte receptor tyrosine kinase)
- PROC (protein C, inactivator of coagulation factors Va and VIIIa)
- SCN9A (sodium voltage-gated channel alpha subunit 9)
- SCT (secretin)
